Factor: ZNF7 (zinc finger protein 7)
Species: Homo sapiens
Database: ChIP-Atlas target genes
Method: ChIP-seq peaks within 1 kb of the transcription start site, averaged over public experiments; at most 1,000 genes are listed

Genes ranked by mean peak score (1000):
SMU1, NPAS4, PFKFB3, HERC1, TIPE1, XKR7, HTR5A, IQSEC3, TKT, TMCC3, BROX, AIDA, G3BP2, ACSL1, BMF, ADAR, CELSR3, YWHAQ, MTRNR2L2, L1CAM, IFI30, EPHA10, FAM167B, NAA35, COX8A,
SORD, GLRA1, MTFP1, GYPB, TMEM242, TXNDC2, GYPE, CPLX2, IL1A, SPIDR, DRAM2, CEPT1, MTRNR2L8, TSPO, CACYBP, TMEM53, CHN2, RSL24D1, PLEKHA3, RWDD2B, ELK3, H3C4, H2BC7, H2AC7, GRK6,
GYPA, CYB5R4, SNAP25, PDHA1, RND2, HEMGN, MAD2L1, HPCA, MAPK8IP2, ZNF329, HTRA2, NPR3, SCRT1, H6PD, FGD4, BARHL1, CSK, CCPG1, PIERCE2, RAB37, CHD1, OSGEPL1, SH3BP2, SST, RNASE4,
ANG, VPS13C, TRIM35, PTK2B, LDAH, AP3B2, RPS27A, CLHC1, FOXP1, PINX1, MYH7B, GSS, UGT2A3, PPDPFL, TAF1A, ATL3, SUCLG2, UNC79, BTBD7, TMEM267, KCNQ1, STYXL1, CHGB, NR0B2, NFIB,
UBASH3A, PAWR, NUDT7, DIPK1B, STMN3, PIK3R2, MAN1C1, MYG1, OSTC, TACC2, IQUB, MRPL40, HIRA, ETFDH, C4orf46, TMEM259, HES3, HINFP, NPPB, SFT2D3, CEP164, JUND, LYPLA2, STRAP, SUCLA2,
SIAH1, TMEM101, GPBP1L1, OGDHL, NUP214, PRKACA, RANBP3, ZNF343, SNRNP25, POLR3K, PMAIP1, HEMK2, SCG3, ZCCHC7, PXT1, KCTD20, TMEM14C, SLC25A40, NMRAL1, HMOX2, DBF4, PHF10, P2RY1, HLA-E, TOP3B,
LHFPL5, PCNA, SAP30, RFC1, NUF2, SRRM3, TSLIG1, RBBP4, UTP11, KLHL7, PDGFD, DIS3L, PIK3R3, USP14, SLC7A2, ZNF283, DNAJC11, WDR12, CARF, DIABLO, INTS12, GSTCD, RABGAP1L, PHACTR4, RIMBP3C,
RIMBP3B, IFT56, GOLPH3L, TBC1D13, ZNF202, CHAC2, CALCRL, SLC38A1, DGCR2, CPNE9, CEP295, SLC39A3, INSIG2, CELF6, CDC14B, STX16, LEMD3, MTA3, H4C12, PPFIBP1, LRRC37A3, UBE2L3, ACTL6B, BICDL1, ABL1,
PGBD5, WASHC2C, H4C3, CEP85, RPL37, BRAT1, KAT5, MARCHF4, RNF14, RPL22L1, MMP24, VPS29, RAD9B, KNL1, CITED4, PAX6, CCDC92B, DMAP1, EIF4EBP3, RIMBP3, SH3BP1, FAM227B, DTWD1, SF3A3, NBPF1,
MTF2, ZNF292, GPANK1, CSNK2B, FBXO4, RTL10, NSUN5, GNB1L, TSEN15, LZTR1, DHX40, TMCC2, PCDHGB1, THAP7, CHRM4, VPS37A, CNOT7, DNAH14, CADM2, TATDN3, NSL1, SMG1, ANK1, GID8, DIDO1,
EIF2D, CALB1, SAMM50, MCM6, RPA2, CHRNB2, MEF2C, WDR74, SRPK2, PTPRN, ADARB1, SVOP, TRIP4, POLR2J3, MAPK1, ZCWPW1, MEPCE, GRM1, DNAJC6, GTF2H2, RPL31, CACNG3, ZNF280A, DTX2, CTXN1,
CCNL1, VGF, WTAP, SOD2, WDR36, SLC12A5, NFILZ, TRMT10C, CHMP2B, RRP1B, HSF2BP, ABCA3, EIF2B3, CDC73, PDE1C, STX18, GLCCI1, KATNA1, THAP12, GVQW3, LUC7L3, TFCP2, TMEM181, RBBP5, CD2AP,
MANBAL, GTF2H2C, H3C2, RBM45, KDM3A, NDUFAF1, H4C15, H4C14, ZNF280D, LSM4, IRF9, PRAME, THOC3, PPIL2, MRPL39, IRF2BPL, ZNF182, SPACA5, NFE2L2, DHDDS, ETV3, HUS1, RILPL1, KIAA1958, H4C11,
RBM28, BEST1, UBXN7, ARL8B, NOL7, SOX12, SEL1L, PPP2R5A, ZNHIT1, PLOD3, ZNF843, SSBP1, TMEM219, RNF130, MGA, GTF3C3, PPFIA3, C19orf73, MANEAL, SLC45A4, ITPRIPL1, LMF1, YPEL1, TRIM44, AIP,
AP3S2, GP1BB, HDAC2, DTD2, AARS2, PMVK, THAP5, DNAJB9, ANKRD18B, AGBL3, HBQ1, CDK5RAP1, MMADHC, ATP5PO, INTS7, DTL, TAF6, PNPLA8, CNPY4, TMED1, CYBRD1, ZSCAN30, UPF3A, PAFAH2, DGCR8,
KDM1A, SNRPD1, OAS1, BCAR3, KCNK12, COPS6, NET1, RNF32, MED23, TMEM248, RPS20, TBC1D22A, GDF2, SGTA, RBM18, MRRF, MED15, ZMPSTE24, DPY19L4, CNOT6, CCNC, SNX30, SCP2, HSDL2-AS1, LRRC59,
TASOR, CD55, E2F6, AK2, AGK, TAX1BP1, GJA10, CRH, ZSCAN12, CC2D1A, BRME1, ZNF84, ZSCAN25, OPHN1, GPR158, TLR3, H1-2, TEFM, DCAF10, PMS2, AIMP2, OPA1, ADH4, RAD54L2, PDE4C,
SLC25A13, ZNF391, FAM133B, JMJD1C, CHEK1, POT1, EBAG9, DSTYK, POLR3B, GTF2H2C_2, NIPBL, PGRMC2, MNAT1, USPL1, SNRPB2, HMGB1, ALDOC, TTC33, TP53I13, NDUFS7, NDUFAF5, LIMA1, ESF1, EPRS1, KANSL3,
GDAP1, RAB30, GOT2, GOSR2, PSMA1, ZKSCAN8, VRK1, MRPL21, IGHMBP2, SLC7A6OS, SAR1B, PRMT7, TTC23L, SYN1, AURKAIP1, TMEM169, PECR, ATOSA, AGGF1, UCHL5, RO60, PCBP2, PAXBP1, DCP1A, RPL5,
NABP1, NUP54, SLC44A1, FIGNL1, EVI5, CISD1, ZNF74, ZNF56P, NAT10, H4C8, TBX1, SELENOH, MST1, TRMT2A, RANBP1, UNC80, NOC3L, TRUB2, COQ4, TTC4, RNF43, ALK, BMS1, UNC13A, SNAP29,
PI4KA, ZNF3, CYP2R1, TMA16, PTP4A2, HINT3, SEZ6L2, EIF3B, ASPHD1, TXNL4B, HBP1, DHX38, CMTR2, TDRD7, MRPL44, MLF1, USP54, TRMO, THOC1, CTNNB1, PKIB, C3orf52, INO80B, TMX4, ANKRD36C,
NDUFB7, STAT1, PBLD, HNRNPH3, CSTF3, ANKHD1-EIF4EBP3, ANKHD1, C10orf88, NSUN4, VTA1, NMBR, FBXW2, EFCAB13, H2BC12, H2AC12, TBC1D15, YARS1, SYNJ1, S100PBP, ADPRS, MOB4, DMTF1, CCDC88A, ATP5MC2, ZNFX1,
SDHAF3, SCAMP5, H4C2, GOLGA8A, PHF19, FUCA2, MRPL16, ING3, FANCD2, PDE3B, MAPKAP1, DCPS, PRR3, N4BP2, GNL1, TMEM268, HEXA, EXOSC3, ARL14EP, SNAP47, RANBP2, JMJD4, TRIM28, RNMT, MITD1,
MFF, MIMS1, NUDT15, GFAP, MAPRE2, LTV1, THUMPD3, NOC4L, NEUROD4, DDX51, GAGE2C, GAGE2B, GAGE2A, EXD1, CHP1, ANKRD36, MRPS15, LAMTOR5, DYNLT2, RSF1, ERMARD, AAMDC, MYCL, DDX1, MRPS33,
FUS, PTPRK, NDUFS3, KBTBD4, AAR2, SEC31A, ATP6V1C1, IMPA2, BANP, AHI1, THNSL1, PRKDC, MRPL36, MCM4, GMCL1, FITM2, EFTUD2, DNAAF19, AGPS, SCAND3, RAD50, CYP2C8, CRKL, CHGA, WDR48,
SCN11A, NUP153, HEATR5A, RPP25, GCFC2, CBLL1, TACO1, RINT1, ADRM1, SMIM12, CCDC83, C19orf53, ZNF23, SNRPE, SERINC5, PPCDC, NMNAT1, LZIC, ZC3H12A, MRPS35, GORASP2, LRRC7, LRIF1, GTPBP10, WDR26,
TEX15, SPG11, MIB2, SLC25A51, NME1-NME2, NME1, ACIN1, SRSF10, PPME1, POLR2C, MRNIP, C2CD3, FAM151A, ERI1, RNF6, MTR, KCNH6, ERCC6L2, CTR9, TBL3, PTCD1, CPSF4, ZNG1E, ZNG1C, PRKRA,
PJVK, ZNF566, TVP23B, PYURF, PIGY, PALM3, HERC3, XTBD1, STEAP1B, GPR78, TENT2, TCAF2, PRDX1, LSM5, RIMOC1, SRP9, HECTD1, PGBD2, H1-4, GPHN, CTCFL, ABT1, TOMM20, TCHP, SSNA1,
RABGEF1, IDH3B, CNTRL, C5, ANAPC2, WASL, ZSCAN9, TSFM, SCGN, PAIP2, MRPL3, UBR4, TAMM41, SNRPB, TNPO1, SEC13, MFAP3, FAM114A2, UBE2V2, TTI2, DNAJC10, ZBTB32, DLD, CTNNA1, CERS6,
ZNF592, SRSF4, PMPCB, PLS1, NSG2, ISG20, ESCO1, CRB1, AHCTF1, ZBTB45, STK25, HPS5, GTF2H1, VPS33A, RPS6, PRMT2, LSM8, KLHL20, CSDE1, CLCN7, MRPL55, COMT, TATDN2, RSRC1, NCAM2,
IFT38, CLCC1, TRMT11, TMEM106B, SBDS, SLC49A3, SF3B5, HEPH, FRA10AC1, TUBA1B, TMEM186, POLR1E, PMM2, PSMG1, AKR1A1, ZNF138, SRFBP1, NUB1, TMEM41A, PEX3, NDC80, METTL4, ADAT2, TMEM209, MVK,
MAN2A1, PTPRS, PNPT1, DCLRE1B, AP4B1, VWA7, SLC24A1, INTS14, LRP12, DR1, CDC42BPA, ARPP19, EID2B, STRIP1, RLF, PTPDC1, NDUFA5, MRPS23, G3BP1, FAM111A, CCDC71L, SRP68, MCOLN1, GLO1, SHF,
MARCHF8, COX18, ATP5MC3, ZNF7, TBK1, MTMR2, FRG1, C1orf53, ZNF785, XRCC2, TMEM191B, FOXJ3, RAD51, NDUFA12, METTL2B, DDX50, TMEM222, RIF1, H2BC17, H2AC17, SLC37A4, NUP205, MAPK8, NPDC1, INO80C,
PSMB2, PHOSPHO2, CFAP210, STMP1, SPATC1L, CLTCL1, BAGE4, BAGE3, BAGE, ALDH9A1, XKR9, IFT70A, RNF145, POLR3E, LACTB2, ATG10, ZNF853, NCBP2AS2, NCBP2, KHDC1, SCN2A, PARK7, NUCB2, TIGD1, SERP1,
EIF4E2, EIF2A, ZWILCH, ZSCAN5A, SH3BGR, LCA5L, ASB6, ZNF580, TOR1AIP1, GNAI3, ZNF165, TRDMT1, SLC8A2, GPN3, FAM216A, TM9SF4, SYCE2, SLC67A1, SIRT4, GMNN, SLBP, PSMD5, POLR1F, LDHB, TMEM167B,
TIMM22, SLC35A3, SDF2L1, LUC7L2, IPO4, ERAP2, C1QTNF6, XPO5, TPR, RPS27L, POLH, ODR4, MRPL17, CEP120, HES6, YAE1, PACRGL, CPQ, ZYG11A, TMEM168, ORC5, ITGB3BP, ELK4, EFCAB7, SPRYD4,
SLC35F5, RSPH3, P2RX6, OSBPL8, MRPL42, ERRFI1, CFAP418, LSM2, LEMD2, GCKR, ANKRD36B, UFD1, MRPS18C, HELQ, CDC45, CCDC66, ASNS, WDR11, VAPA, NAGK, CMTR1, C17orf75, ZFR, YIF1A, UBN2,
NSA2, MRPS31, MEOX1, GFM2, EPHX1, DRG2, SIVA1, POMZP3, NECAP2, MTHFD2L, SLC25A36, RAP2B, EFHB, TAF3, LOC100287896, LIPT2, H3C13, H2BC18, HS3ST2, CCAR2, ZNF75A, TOMM5, TIGD7, POLDIP3, GSTA4,
YOD1, SARAF, RRN3, MAT2A, LRRC8B, KMT2C, SLC16A1, SAYSD1, DPP8, ZMYM6, WDR45B, RMND1, OR2L13, LARP1, CASP2, BBS1, DCPH1, LMTK2, CUL5, SNRPC, LAMP1, HLCS, GTF3C5, NRF1, MDP1,
EPB41L4B, DYNC2I1, CTBS, COG2, PWP1, CKMT1A, SLC9B2, SLC3A2, NUP107, NOP14, NADK2, GRK4, FUT4, DUS4L-BCAP29, DUS4L, COG5, CFDP1, CENPC, ALKBH3, ZSCAN22, MRPS34, EME2, C22orf39, TCAIM, SEH1L
